Cell type: Plasma cell, kidney
Species: Homo sapiens
Database: Human Reference Atlas ASCT+B tables
Located in: Interstitium
Organ: kidney
References: https://doi.org/10.1101/2021.07.28.454201; https://doi.org/10.1038/s41467-019-10861-2; https://doi.org/10.1038/s41586-020-2941-1; https://doi.org/10.1172/jci.insight.133267; https://doi.org/10.1126/science.aat5031

Gene markers (4):
- FCRL5 (Fc receptor like 5)
- IGKC (immunoglobulin kappa constant)
- JCHAIN (joining chain of multimeric IgA and IgM)
- MZB1 (marginal zone B and B1 cell specific protein)
